Organism: Homo sapiens
Source: ChEA3 tissue library, all tissues
Content: genes co-expressed with the factor in samples of this tissue

Co-expressed genes (300):
DFFBP1, CRYGN, MCOLN3, RP11-475E11.2, NPM1P49, DTWD1, PPP1R36, ZNF355P, PDK3, UBE2Q2P6, TSTD3P, AURKA, PFKFB2, LMBRD1, RP11-124L9.6, LRRTM3, TRMT112P3, ERLN, SPIN2A, RNASE4, SLC30A8, VAMP4, ZNF619, ZFP92, CH17-53B9.2,
ACAT1, DPPA3, SCAMP1, UBE2Q2P16, GEMIN2, RAI2, ENPP2, PCSK2, LIN7C, RP5-937E21.8, XX-FW81066F1.2, NAA20, EIF4E1B, FSBP, NCOR1P1, CNGA3, RP11-758N13.3, NKX2-2, DEFB103B, NR0B1, RNASE7, FAM25BP, DPPA3P2, TRIM60, DEFB103A,
SDR9C7, AC011295.1, DNAJA2, HDGFL1, CARD18, PDCL3, FAM151A, PKD1L3, CTC-756D1.1, CTA-331F8.1, CLTRN, KCNIP1, RP11-73B2.6, LCE3E, NLRP10, RP11-119J18.1, TPTE, TUBA3D, RP11-402G3.3, IGHVII-44-2, ADAD2, TAF2, TOMM20L, FMR1NB, RP11-215A19.2,
SOX15, PPP1R2B, CSPG4P5, BMS1P7, ZNF534, PRAMEF18, CCNB1, CT62, RP1-172N19.1, NUDT19, CCDC180, OVOL1, TUBA3E, CDIPTOSP, PAGE2B, GS1-259H13.13, MRPL47, KIZ, CATSPERZ, FAM236A, SIRT4, UGT8, PPP1R2, CNTN4, TUBA3C,
COPS8, TP53TG3, CST13P, CXorf51B, RP11-322N21.2, UCHL3, TMEM263, CTD-2643K12.1, CDK7, PRAMEF19, ZNF727, ATF1, RP11-1223D19.1, ZNF518B, RP11-37J13.1, H1-1, CCDC179, DNMT3L, KHDC1L, C16orf82, GDAP1, SCGB2A1, MRPL46, SCG5, NAA11,
TRPC5OS, TM4SF4, KRT23, WDSUB1, PDXDC1, DPPA2, H3-4, ADAM7, GPR119, MTCYBP7, SCGN, NDC1, SLC35A5, SCG3, FOXR1, TNFRSF19, PDCL2, PRDX2P4, TSSK1B, CDC123, BIK, BAG2, ZNF507, PSMB5, KRT16P4,
H2AC1, NBPF1, NUPR2, CYCSP35, FAM135A, FXYD6-FXYD2, BRDT, TAF9, PSMD12P1, CCPG1, RP11-402P6.9, DSN1, FBXO3, ENTPD3, RP11-343C2.9, RP11-1221G12.2, OOEP, DYNC2LI1, CXorf49, CXorf49B, ZNF573, STRN3, CRLS1, YTHDF3, HEXA,
LCE1B, TEX21P, ERO1B, RP11-146B14.1, UBE2G1, CRCT1, CYSTM1, ZNF518A, OR2A20P, TOM1L1, RP11-129B9.2, RCAN3, RNASE11, H2BC1, ALG1L9P, EXOSC7, RGS9, SLC10A6, FAM25G, CIBAR1, SLC38A4, ESRP1, C1orf174, SLC18A2, ZNF165,
RP11-369J21.13, TAF4B, MAP3K9, USP8P1, ADGRV1, REC114, ZWILCH, FAP, CR848007.2, ACTL8, RP11-265D19.6, ANKRD18CP, DNAJC15, EIF4A2, MTMR7, UBBP3, SOHLH2, PTEN, TAS1R1, RP11-90P5.1, CTD-2583A14.9, TAS2R42, RABGEF1, GDF9, RP3-454G6.2,
XKRX, DPPA5, ATRAID, TMEM60, TMEM14A, UBXN8, ZMYM6, PPP1R21, ATAD1, ANKRD20A5P, PCBP2P1, RP11-58C22.1, GS1-600G8.4, PAIP1, ARGFX, GARIN4, ZNF723, TXNDC9, TPTE2P2, GCG, ANKRD62P1, AC090958.5, AC108938.5, TXLNA, PAK1IP1,
AURKC, GEMIN5, NBPF5P, PRR18, PSMA3, RNF39, NLRP9, TMEM247, RP11-458F8.1, ZNF280B, GNL2, RP11-434I12.5, SAR1B, RP11-402P6.13, KRT18P57, PRDX3, RP11-123K3.4, KPNA7, RP11-88I21.1, TEX30, TUBBP5, TUBB8P7, CTR9, PIP4K2C, PARL,
RP5-905H7.10, AC018641.7, EIF4E, CCDC196, RINT1, MAPRE1, CTD-2104P17.1, RP11-526A4.1, MIER1, CCDC86, FASTKD1, ZNF267, TMEM41B, ZP3RP, DMRTB1, HIGD1A, ATP6V1A, HEATR1, HSF2BP, CTD-2666L21.1, CH507-9B2.2, TCAIM, LCE3D, CDC6, MICD

Transcription factor: ZNF57 (zinc finger protein 57)
